# GOBP_NEGATIVE_REGULATION_OF_TRANSFORMING_GROWTH_FACTOR_BETA_RECEPTOR_SIGNALING_PATHWAY

Organism: Homo sapiens
Source: MSigDB 2026.2.Hs, GO biological process

negative regulation of transforming growth factor beta receptor signaling pathway

Members (119):
MIR140, RBBP7, MIR19A, NKX2-1, MIR361, MIR93, ADAMTSL2, MIR372, MIR101-1, SLC2A10, OGT, ZNF451, SINHCAF, VASN, FBN1, MIR19B1, PDPK1, TET1, ARID4A, SPRY1, SIN3A, VEPH1, MIR98, ING2, CIDEA,
MIR498, OVOL2, MTMR4, SIRT1, MIRLET7A1, HDAC1, GDF15, MIR9-1, LDLRAD4, MIR323A, SMURF1, LEMD3, MIR199A1, ARID4B, LRRC32, FKBP1A, PBLD, ENG, WFIKKN1, SAP130, SMAD7, USP15, SNX25, MIR20A, XBP1,
BRMS1L, SUDS3, MIR424, MIR18A, MIRLET7G, HTRA3, SMURF2, MIR15B, MIR145, FBN2, BRMS1, MIR142, MIR302B, PPARA, MIR27B, ZBTB7A, EMILIN1, MIR181A2, MIR342, FAM89B, MIR204, STUB1, MIRLET7F1, SPRED2, ING1,
ADAM17, MIR497, SPRED1, EID2, BCL9L, CDH3, ASPN, SPRED3, SMAD6, SKOR2, HDAC2, STRAP, INTS9, SKIL, MIR520C, SKI, PRDM16, TGFBR3, MIRLET7B, HTRA4, CD109, RBBP4, BAMBI, MIR376C, BMP2,
CILP, PPM1A, PPARG, MIR490, SAP30, MIR17, PIN1, PMEPA1, MIR29B1, WFIKKN2, SPRY2, HSPA1A, MIR106A, MIR373, IL17RD, PEG10, SAP30L, DAND5, SNX6

Exact source: GO:0030512
